Set: hsa-miR-621
Species: Homo sapiens
Database: Harmonizome dataset TargetScan Predicted Nonconserved microRNA Targets
Description: microRNA 621. microRNAs (miRNAs) are short (20-24 nt) non-coding RNAs that are involved in post-transcriptional regulation of gene expression in multicellular organisms by affecting both the stability and translation of mRNAs. miRNAs are transcribed by RNA polymerase II as part of capped and polyadenylated primary transcripts (pri-miRNAs) that can be either protein-coding or non-coding. The primary transcript is cleaved by the Drosha ribonuclease III enzyme to produce an approximately 70-nt stem-loop precursor miRNA (pre-miRNA), which is further cleaved by the cytoplasmic Dicer ribonuclease to generate the mature miRNA and antisense miRNA star (miRNA*) products. The mature miRNA is incorporated into a RNA-induced silencing complex (RISC), which recognizes target mRNAs through imperfect base pairing with the miRNA and most commonly results in translational inhibition or destabilization of the target mRNA. The RefSeq represents the predicted microRNA stem-loop. [provided by RefSeq, Sep 2009] (NCBI Entrez Gene Database, 693206)
Link: http://www.targetscan.org/cgi-bin/targetscan/vert_70/targetscan.cgi?mirg=hsa-miR-621
Set type: microRNA
Association: target gene-microRNA associations predicted using nonconserved miRNA seed sequences
Measurement: association by computational motif search

Genes (131):
DYNLT3, WDR36, STK17B, ABL2, PAWR, DAW1, VSNL1, SYF2, EHHADH, GPD2, APBB1IP, COQ2, NLRP9, TMEM230, DKC1, HMGCS2, NIFK, MAB21L3, SNRNP40, BYSL, VPS13C, ZNF280A, FGD4, KIF26B, CD164,
ANK2, CDKN2A, SLC25A46, PREPL, TCEAL4, NGLY1, LYRM9, POU6F1, DDX18, DOCK5, FLII, TNFSF10, OLFM4, RBM11, ERAL1, CD247, LEF1, USP25, LOC200726, NABP1, PIMREG, MC5R, EPHB1, BRWD1, PFKFB2,
TLR8, MSRB2, ZNF519, SH2D7, ZNF24, KDM5D, SLC4A1, RAB11FIP5, MYEF2, ERLIN2, UGT3A2, ACOX1, SLC5A8, SEC22B, STARD9, TOM1, CTSV, NR3C2, KATNBL1, CLDN16, DNAH14, MYO6, PTGIS, EIF2B5, RRAGD,
CENPBD1P, LTBP1, LINC01205, WDR37, KCNH4, MED12L, MAP3K9, CHRAC1, CLDN4, PABPC4L, GRK1, NSMCE3, ERCC6, POLK, KCNS2, CASZ1, ZNF586, PRR15L, CD96, HECTD2, ZBTB7A, STMND1, ZHX1, HMG20A, AKAP10,
MACO1, SLC19A1, CDH22, EXOC8, PFKFB3, SLC24A2, ACTN2, CABLES2, DNER, TMEM245, NUP43, STAMBP, DNAJC30, TRA2B, PIKFYVE, PIK3IP1, MARF1, ITPRIPL2, MMGT1, SUSD2, LAMP2, MUC17, SNCA, ETV5, UBE2R2,
MASP1, ZNF470, TP53BP2, PTP4A2, NAIP, CNTNAP5
